Organism: Drosophila melanogaster
Source: FlyBase phenotype annotations (phenotypic class, or the anatomical structure affected)

Genes whose perturbation gives this phenotype (1):
- mud (mushroom body defect): mud<2> PMID:8313986

Phenotype: abdominal 2 neuroblast NB5-2
Any neuroblast NB5-2 (FBbt:00001376) that is part of some abdominal segment 2 (FBbt:00000023).
Identifier: FBbt:00003596
Synonyms: A2 neuroblast 6; A2 neuroblast NB5-2; abdominal 2 neuroblast 6; abdominal 2 neuroblast NB5-2; abdominal 2 ventro-medial neuroblast; neuroblast 6 of abdominal segment 2
Parent terms: is a abdominal neuroblast NB5-2; is a anterior abdominal neuroblast; part of abdominal segment 2
